Organism: Homo sapiens
Source: miEAA, NPInter mature

microRNAs (2):
- hsa-miR-136-3p
- hsa-miR-542-3p

microRNA set: CTD-2651B20.1
